Organism: Homo sapiens
Source: Enrichr library IDG Drug Targets 2022
Set type: protein targets of a drug or compound
Resource: https://drugcentral.org/

Genes (9):
CHRNA4 CHRNB3 CHRNA1 CHRNB4 CHRNB2 CHRNA2 CHRNA3 CHRNA7 CHRNA6

Set: Mecamylamine
